Organism: Homo sapiens
Source: Harmonizome dataset GO Molecular Function Annotations 2015
Set type: molecular function

Genes (11):
PDE10A, PDE11A, PDE1A, PDE1B, PDE5A, PDE6A, PDE6B, PDE6C, PDE6G, PDE6H, PDE9A

Set: 3',5'-cyclic-gmp phosphodiesterase activity
Catalysis of the reaction: guanosine 3',5'-cyclic phosphate + H2O = guanosine 5'-phosphate. (Gene Ontology, GO_0047555)
Link: http://amigo.geneontology.org/amigo/term/GO:0047555
